microRNA set: vascular endothelial growth factor receptor-2 signaling pathway
Species: Homo sapiens
Database: miEAA, miRPathDB GO Biological process mature

microRNAs (1):
- hsa-miR-18a-3p
